# PMC2903563__F7

Organism: Homo sapiens
Source: Harmonizome dataset PFOCR Pathway Figure Associations 2023
Set type: pathway

Glucose metabolic pathway response (Pathway Figure Optical Character Recognition, )

Genes (7):
ENO1 ENO2 GAD1 GPD2 PGK1 PGM1 POC5

Study: PMC2903563
Link: https://pfocr.wikipathways.org/figures/PMC2903563__F7.html
